Organism: Mus musculus
Source: Gene Ontology annotations
Aspect: molecular function
Evidence codes: IBA biological aspect of ancestor; ISO sequence orthology

Genes annotated directly (1):
- Aqp6 (aquaporin 6): enables, IBA; ISO

GO term: nitrate transmembrane transporter activity
Enables the transfer of nitrate ions (NO3-) from one side of a membrane to the other.
Identifier: GO:0015112
Parent terms: is a transmembrane transporter activity
